Organism: Homo sapiens
Source: Gene Ontology annotations
Aspect: biological process
Evidence codes: IEA electronic annotation

Genes annotated directly: involved in, IEA (4):
- AGER (advanced glycosylation end-product specific receptor)
- ATAD5 (ATPase family AAA domain containing 5)
- INO80 (INO80 complex ATPase subunit)
- NPM2 (nucleophosmin/nucleoplasmin 2)

Further genes annotated to more specific terms (261):
MAPK1, UCN, TGFB1, FUS, CHTF18, CTC1, EYA3, ACTR8, SSBP1, PHF10, CCT5, CDC7, RNF126, ANKRD31, UBE2V2, WEE1, HNRNPA2B1, TNFSF13, VEGFA, SLX4, SLF2, SHLD2, CLCF1, KAT7, TNFAIP1,
ARID2, SHLD3, MGMT, PMS2, PARN, EYA2, EYA1, EREG, PELI1, BRCA1, ATRX, TIGAR, STN1, KDM4D, PARP3, PBRM1, DNA2, BABAM2, MORF4L1, FGFR4, SKP2, EYA4, SMARCA4, ATR, ERCC6,
OOEP, CCDC117, HMGB1, BABAM1, ARID1A, DBF4, KAT5, ACTL6A, MAPK3, MSH2, HGF, DKC1, RFC2, CHTF8, CREBBP, SMARCB1, VPS72, MYC, SMARCA5, RPS3, MRGBP, ENDOG, TINF2, TCP1, HTR2A,
MORF4L2, DSCC1, AKT1, KMT5B, RFC3, PRKDC, HNRNPD, DBF4B, CCT7, SMARCD2, KMT5C, HSP90AA1, CCT2, CCT8, EGFR, FAF1, POT1, TOP2B, KLF4, DPF1, MAP2K7, SIRT6, HDGFL2, WAS, MARCHF6-DT,
H2AX, HNRNPA1, DPF3, EPC1, BAZ1A, CDK2, ING3, SPIRE2, RFC4, CCT3, SMARCE1, E2F7, PRKCQ, CACYBP, TRIM28, SHLD1, ACTR2, DHX36, WHR1, BCL7B, NAF1, NOX4, MAP3K4, CYREN, TERF1,
UCHL3, DMAP1, DHX9, RUVBL1, ACD, GLI2, CTNNB1, EPC2, SPIDR, RUVBL2, TP53BP1, NPAS2, PRDM9, ATM, RAD51AP1, NABP2, BAX, KCTD13, CDT1, NEK2, RNF8, HELQ, TNKS, PRKCG, DYRK1A,
MBTD1, MEAF6, TERF2, CCNA2, ERCC8, CDK1, AURKB, SMOC2, PDGFB, CASP3, RAD50, SETMAR, WIZ, PRMT1, REDIC1, INO80D, FBXO4, BRCC3, NEK7, YEATS4, SMARCC1, TNFSF4, TFPT, SLX1A, RNF168,
SPIRE1, TRRAP, BCL7A, NBN, PTGES3, TMEM161A, ABRAXAS1, INO80C, IL4, TIMELESS, PKIB, FOXM1, YY1, MRE11, PRKCD, SMCHD1, RFC5, POLG2, FANCB, WDR48, DPF2, UBE2N, PAXIP1, FAM168A, ACTB,
TNKS2, PRKD2, CCT4, CCT6A, ARID1B, RTEL1, TFRC, CEBPG, MLH1, SMARCD3, NFRKB, BRPF3, PCNA, KHDC3L, SIRT1, FMN2, ACTL6B, SMARCC2, WRN, PDGFRB, SMARCD1, BCL7C, MAPKAPK5, PTK6, NVL,
PARP1, CDKN1B, USP1, MAD2L2, ATF1, BRD8, HMCES, CDC25A, FGF10, UIMC1, WRAP53, PNKP, TNF, HDAC10, ERCC1, E2F8, MRNIP, FGF2, IL6, MAPK15, FH, TERF2IP, DDX11, GLI1, EP400,
RIF1, GNL3, BRD7, ZCWPW1, PPP1R10, CDKN1A, CBX8, PML, PIAS4, SLF1, SMARCA2

GO term: positive regulation of DNA metabolic process
Any process that activates or increases the frequency, rate or extent of the chemical reactions and pathways involving DNA.
Identifier: GO:0051054
Synonyms: positive regulation of DNA metabolism; up regulation of DNA metabolic process; up-regulation of DNA metabolic process; upregulation of DNA metabolic process
Parent terms: is a positive regulation of macromolecule metabolic process; is a regulation of DNA metabolic process
Regulates: positively regulates DNA metabolic process
Child terms with annotated genes: positive regulation of deoxyribonuclease activity (1); positive regulation of telomere maintenance (68); positive regulation of DNA repair (139); positive regulation of DNA replication (40); positive regulation of DNA recombination (67); positive regulation of DNA strand elongation (1); positive regulation of strand invasion (1); positive regulation of mitochondrial DNA metabolic process (2); positive regulation of meiotic DNA double-strand break formation (1); positive regulation of DNA catabolic process (4); positive regulation of DNA biosynthetic process (44)
